# developmental delay, hypotonia, and impaired language

Organism: Homo sapiens
Source: GenCC gene-disease validity submissions

Genes (1):
- FBXW7 (F-box and WD repeat domain containing 7): strong (autosomal dominant, Ambry Genetics); strong (autosomal dominant, Labcorp Genetics (formerly Invitae)) PMID:35395208; moderate (autosomal dominant, G2P) PMID:33057194 PMID:35395208; strong (autosomal dominant, PanelApp Australia) PMID:26482194 PMID:30885698

Identifier: MONDO:0859280
